Noc4p-Nop14p complex
Bos taurus, Gene Ontology annotations

A heterodimer associated with precursors of the eukaryotic small ribosomal subunit, including the 90S preribosome; involved in small subunit biogenesis.

Identifier: GO:0030692
Synonyms: Nop7 complex; Nop7 subcomplex
Parent terms: is a Noc complex; part of 90S preribosome; part of preribosome, small subunit precursor
Aspect: cellular component
Evidence codes: IBA biological aspect of ancestor

Genes annotated directly (1):
- NOC4L (nucleolar complex associated 4 homolog): part of, IBA
